SINGLETON-MERTEN SYNDROME 2
Homo sapiens, DisGeNET, all sources

UMLS: C4225380
Class: Disease or Syndrome

Score 0.3 or more (1):
RIGI

Score below 0.1, mostly text-mined (5):
- RUNX2 (RUNX family transcription factor 2)
- NFATC4 (nuclear factor of activated T cells 4)
- PLAAT4 (phospholipase A and acyltransferase 4)
- G3BP1 (G3BP stress granule assembly factor 1)
- ROBO3 (roundabout guidance receptor 3)
